Gene set: t56-vastus-lateralis_male_8w
Species: Rattus norvegicus (genes given as human orthologs)
Database: Harmonizome dataset MoTrPAC Rat Endurance Exercise Training
Description: rat tissue sample identified by [tissue]_[sex]_[age in weeks] (Molecular Transducers of Physical Activity Consortium)
Set type: tissue sample
Association: gene-tissue sample association by differential expression of gene across tissue samples
Measurement: gene expression by RNA-seq

High expression (9):
SNIP1, GSTM5, FZD4, INPP5A, CASKIN2, UCKL1, KCNMA1, PRXL2A, TMTC1

Low expression (13):
- UBD (ubiquitin like modifier D)
- MYH9 (myosin heavy chain 9)
- MAPT (microtubule associated protein tau)
- PPM1B (protein phosphatase, Mg2+/Mn2+ dependent 1B)
- CPA1 (carboxypeptidase A1)
- SH3GLB1 (SH3 domain containing GRB2 like, endophilin B1)
- SCARB2 (scavenger receptor class B member 2)
- MLLT11 (MLLT11 transcription factor 7 cofactor)
- TNFRSF21 (TNF receptor superfamily member 21)
- RPS6KA3 (ribosomal protein S6 kinase A3)
- HSPA5 (heat shock protein family A (Hsp70) member 5)
- SMAD3 (SMAD family member 3)
- ABL1 (ABL proto-oncogene 1, non-receptor tyrosine kinase)
